Organism: Homo sapiens
Source: ChEA3 tissue library, heart
Content: genes co-expressed with the factor in samples of this tissue

Co-expressed genes (300):
AC009237.8, ZNF665, DTD1, CAMK1D, CFAP251, PHTF1, LRRK2, PHF11, ABAT, CHCHD7, ACSL5, TMEM41A, FJX1, KATNIP, PTDSS1, RP11-722G7.1, CYB5R4, SRA1, PAK2, SBNO1, IRF3, HERC2P3, KIAA1671, CXXC4, CMTM6,
GRK2, PLEKHA6, NHSL1, NAP1L4, NOTCH4, MELK, THBS3, DLEC1, BCL2L1, EHMT1, TINCR, B2M, HBD, SYNPO2, MYL6, FCGR2A, RPL21, SIAE, RP13-266I11.1, RP11-265D20.1, TRAPPC2P4, ZNF736P10Y, LGALS16, GPATCH11P1, HMGB1P18,
LCE1E, RP4-614C10.4, SLC4A1APP2, NR1H5P, ELOCP23, CH17-212P11.6, GS1-388B5.6, ELOCP32, UBA52P9, CTBP2P1, TRBV24OR9-2, RP1-66C13.1, AC006130.4, ATP5F1AP4, AF228730.5, CDY22P, REXO1L2P, RP11-421N10.1, OR10R1P, RP11-576N17.6, RP11-1109M24.15, SNRPGP19, CCNB1IP1P2, CTC-280C13.1, XXBAC-BPG118E17.10,
RPS26P5, AKIRIN2P1, OR51F3P, ZNF519P2, RPL12P46, AP000867.14, GPN3P1, CTD-2613O8.1, RP11-103C3.2, DNAAF11P1, YPEL5P1, RP11-25C15.1, IGHVII-74-1, AC079907.1, OR7E97P, AP006294.2, OR7E130P, ATP6V0CP2, RP6-14C6.3, XXBAC-BPGBPG34I8.2, SSR1P1, RP4-552O12.1, AC005609.2, AC010141.4, CTD-2616J11.15,
USP17L27, USP17L28, USP17L29, USP17L30, USP17L5, VN1R25P, OR52E6, CTC-575C13.3, RP11-69H14.9, SNX3P1Y, RP11-485O14.1, TRAJ25, HNRNPDLP3, RP11-428G5.4, RP3-481F12.1, RP11-428G5.6, RP11-435I10.6, RP4-593A12.1, MTND1P4, RP6-166C19.14, RP11-1008M1.1, RP11-434D2.8, CTD-2027G2.1, RP1-139G21.4, OR2G2,
OR7G1, CH17-219N22.1, FAM27E4, OR2G6, RARRES2P10, RP11-1081L13.5, RP11-361F19.1, RP11-598D12.1, IFNA16, OR6C73P, RP11-19P22.2, RP11-324E6.4, RP11-790I12.3, RP5-945F2.1, RPEP5, MEF2AP1, OR5K3, RPL36P1, RP11-740N7.3, DEFB108C, USP17L12, SFTPA3P, USP17L21, SNRPGP13, RP11-65B23.5,
IL6RP1, RP11-395N6.4, RFC3P1, TRGJ1, TRGJ2, AC069157.1, FAM218BP, IGHVII-78-1, RP11-15D14.1, RP11-321E2.6, RP11-419N10.6, RP11-485B17.3, RP11-208C17.4, PSMB7P1, RFC5P1, HIRAP1, OR8B2, SLC9B1P3, HOXA10-HOXA9, UBE2Q2P8, MTCYBP15, GS1-388B5.2, KRTAP9-2, OR5M14P, RP11-130N24.2,
RP11-374M1.7, RP11-548K12.9, RP11-983G14.2, RPL39P25, IFNA17, OR6Q1, RP11-468N14.5, RP11-797H7.6, RP11-322A17.3, RP11-569H17.1, TRAJ51, CDY19P, DAZ3, GS1-383H3.6, IFNA10, RAB9AP2, RAB9AP5, RNF19BPX, RP11-1325J9.1, RP11-162D9.1, RP11-407N17.2, RP11-539E17.3, RPL35AP18, SLC9B1P1, CTA-369K23.1,
AC092601.1, RP11-812E19.12, VN1R13P, KRTAP19-10P, KRTAP26-1, MTND1P35, RP11-123G9.1, RP11-500K19.2, RP11-748H22.2, RP13-238N7.2, RP13-644M16.3, AP000403.3, RP11-983G14.5, AC009947.5, AC017019.1, AC087651.2, DEFB108E, EIF4A3P1, RP11-16F15.4, RP11-323C15.1, RP11-436P7.2, RP11-566H16.1, RP11-719C20.1, TSPY15P, USP9YP6,
ZNF886P, IFNWP9, OR2W5, FGFR3P1, OR4C13, OR4F5, RPL5P21, AC005042.3, IGKV2D-23, PRYP2, RP4-655L22.5, AB019438.66, ABC12-47043100G14.2, ABC8-43014700C16.1, ABC9-43961700F1.1, ABHD17AP7, AC004386.3, AC005040.3, AC005042.1, AC005176.3, AC005626.3, AC005794.1, AC006070.12, AC006133.3, AC006335.10,
AC006445.1, AC006499.9, AC007064.29, AC007136.1, AC007322.3, AC007322.5, AC007967.2, AC008622.1, AC008641.1, AC008746.10, AC008984.5, AC008984.6, AC009121.1, AC009237.13, LINC03052, AC009237.6, AC009480.4, AC009491.1, AC009518.3, AC009892.2, AC009969.1, AC010086.5, AC010141.1, AC010141.6, AC010141.8,
AC010154.2, AC010518.2, AC010518.3, AC011380.1, AC012363.1, AC015818.6, AC016734.1, AC018902.1, AC019185.3, AC022210.1, AC023274.4, AC026449.1, AC037482.2, AC055866.1, AC063956.1, AC063956.2, AC069499.1, AC073130.2, AC078974.2, AC079150.2, AC083939.1, AC087651.1, AC090955.5, AC091304.1, AC092580.2

Transcription factor: SHOX (SHOX homeobox)
